# GO0035690 cellular response to drug

Organism: Homo sapiens
Source: miEAA, miRWalk GO mature

microRNAs (63):
- hsa-miR-15a-5p
- hsa-miR-186-5p
- hsa-miR-20a-5p
- hsa-miR-192-5p
- hsa-miR-378a-3p
- hsa-let-7b-5p
- hsa-miR-449c-5p
- hsa-let-7c
- hsa-miR-34b-5p
- hsa-miR-505-3p
- hsa-miR-504-5p
- hsa-miR-150-5p
- hsa-miR-10b-5p
- hsa-miR-605-5p
- hsa-miR-30d-5p
- hsa-miR-380-5p
- hsa-miR-92a-3p
- hsa-miR-27a-3p
- hsa-miR-34c-5p
- hsa-miR-30a-5p
- hsa-miR-454-3p
- hsa-miR-223-3p
- hsa-miR-125a-5p
- hsa-miR-9-5p
- hsa-let-7g-5p
- hsa-miR-34b-3p
- hsa-miR-17-5p
- hsa-miR-335-5p
- hsa-miR-375-3p
- hsa-miR-26a-5p
- hsa-miR-608
- hsa-miR-485-5p
- hsa-miR-181a-5p
- hsa-miR-214-3p
- hsa-miR-612
- hsa-miR-429
- hsa-miR-744-5p
- hsa-miR-215-5p
- hsa-miR-26b-5p
- hsa-miR-423-5p
- hsa-miR-451a
- hsa-miR-1-3p
- hsa-miR-324-5p
- hsa-miR-145-5p
- hsa-miR-200c-3p
- hsa-miR-98-5p
- hsa-miR-320a-3p
- hsa-miR-21-5p
- hsa-miR-1285-3p
- hsa-miR-222-3p
- hsa-let-7c-5p
- hsa-let-7f-5p
- hsa-miR-125b-5p
- hsa-miR-24-3p
- hsa-miR-320b
- hsa-miR-25-3p
- hsa-miR-204-5p
- hsa-let-7a-5p
- hsa-miR-34a-5p
- hsa-miR-16-5p
- hsa-miR-221-3p
- hsa-miR-124-3p
- hsa-miR-135a-5p
